Relations of Homo sapiens ST3GAL1 in curated interaction databases, through Pathway Commons

ST3GAL1 interacts with ANKRD46 (IntAct/BioGRID) [PMID 28514442]; APEX1 (BioGRID) [PMID 28986522]; ASPHD2 (IntAct/BioGRID) [PMID 28514442, 33961781]; ATP12A (BioGRID) [PMID 33961781]; ATP1A3 (BioGRID) [PMID 33961781]; ATP2B2 (IntAct/BioGRID) [PMID 28514442, 33961781]; C6orf120 (IntAct/BioGRID) [PMID 28514442, 33961781]; CANX (BioGRID) [PMID 33961781]; ERLEC1 (BioGRID) [PMID 33961781]; GOLPH3 (IntAct/BioGRID) [PMID 28514442, 33961781]; GPR89A (BioGRID) [PMID 28514442]; GPR89B (IntAct/BioGRID) [PMID 28514442]; GSTA1 (IntAct/BioGRID) [PMID 21988832]; HNRNPL (BioGRID) [PMID 28611215]; ITGAV (IntAct/BioGRID) [PMID 28514442, 33961781]; LMBR1 (IntAct/BioGRID) [PMID 28514442, 33961781]; METTL9 (IntAct/BioGRID) [PMID 28514442, 33961781]; PCNA (IntAct) [PMID 26030842]; PSEN1 (BioGRID) [PMID 33961781]; RMND1 (IntAct/BioGRID) [PMID 28514442, 33961781]; SLC30A7 (IntAct/BioGRID) [PMID 28514442, 33961781]; SLC39A10 (BioGRID) [PMID 33961781]; SLC39A11 (IntAct/BioGRID) [PMID 28514442, 33961781]; STARD3NL (BioGRID) [PMID 33961781]; TGOLN2 (BioGRID) [PMID 35696571].
ST3GAL1 interacts with TOP3B (BioGRID) [PMID 35748872]; TRAF6 (BioGRID) [PMID 27507811]; UBE2J1 (IntAct/BioGRID) [PMID 28514442, 33961781]; VIRMA (BioGRID) [PMID 29507755].